Organism: Homo sapiens
Source: Enrichr library ARCHS4 TFs Coexp
Set type: genes whose expression correlates most with the named gene across public RNA-seq samples
Resource: http://amp.pharm.mssm.edu/archs4

Genes (299):
ABHD12B, ACACA, ACIN1, ACVR2B, ADGRL2, AHCTF1, AHCY, AKIRIN1, ANAPC1, ANP32A, ANP32B, ARHGAP11A, ARHGAP19, ARID3B, BAZ1B, BCOR, BUB1, BUB1B, C13orf42, CAD, CAPRIN1, CARM1, CBS, CBX1, CBX2,
CBX3, CCNA2, CDC25A, CDC6, CDCA5, CDK12, CECR2, CHAF1A, CHD4, CHD8, CHEK1, CHML, CKAP5, CLDN6, CLSPN, CNOT1, CRIPTO, CSE1L, CSNK2A1, CYP2S1, DAZAP1, DDX18, DDX21, DDX42, DDX46,
DEK, DESI2, DHFR, DHX9, DNMT3B, DPPA4, DROSHA, EEF1A1, EEF2, EIF3A, EIF3B, EIF3CL, EIF4B, EIF4EBP2, EIF4G1, EPHA1, ESPL1, ETF1, EXO1, FANCI, FOXM1, FUBP3, FUS, FXR1, FZD7,
G3BP1, G3BP2, GART, GATAD2A, GCN1, GINS1, GMPS, GPATCH4, HASPIN, HCFC1, HDGF, HEATR1, HHLA1, HIC2, HMGA1, HMGB3, HMMR, HNRNPA1, HNRNPA2B1, HNRNPA3, HNRNPAB, HNRNPC, HNRNPD, HNRNPF, HNRNPK,
HNRNPL, HNRNPM, HNRNPR, HNRNPU, HNRNPUL1, HSP90AB1, HSPA9, HSPD1, HUWE1, HYOU1, IARS1, ICE1, IGF2BP1, IGF2BP3, ILF3, INCENP, IPO5, IPO7, JADE1, JARID2, JPT2, KDM1A, KDM3B, KHDRBS1, KHSRP,
KIF11, KIF2C, KIF4A, KIFC1, KNOP1, KPNB1, L1TD1, LAPTM4B, LARP1, LARS1, LARS2, LDHB, LIG1, LIN28A, LMNB1, LMNB2, LOC102724560, LRPPRC, LRRN1, LSM14A, MCM10, MCM2, MCM3, MCM4, MCM6,
MCM7, MDC1, MKI67, MLEC, MSH2, MSH6, MTHFD1L, MTOR, MYBL2, MYH10, NAP1L1, NASP, NCAPD2, NCAPG, NCAPG2, NEMP1, NLN, NOLC1, NONO, NPM1, NSD1, NSD2, NT5DC2, NUCKS1, NUCLEOLIN,
NUP153, NUP188, NUP205, ORC1, PA2G4, PABPC1, PAICS, PARP1, PAWR, PCNA, PDCD11, PELP1, PFAS, PHC1, PHGDH, PLEKHA8, PNN, PODXL, POLA1, POLE, POLR3G, POM121, POU5F1, PPM1G, PPP1CC,
PRKDC, PRMT1, PRPF8, PRPS1, PRRC2A, PRRC2C, PSIP1, PTBP1, QSER1, RANBP1, RBM12, RBPMS2, RCC1, RCOR2, RFWD3, RMI2, RPL22, RPSA, RRP1B, SAE1, SALL2, SALL4, SART3, SEMA6A, SEPHS1,
SERBP1, SETD5, SF3A1, SF3B2, SF3B3, SFPQ, SFRP2, SINHCAF, SLC16A1, SLC7A3, SMARCA4, SMARCA5, SMARCD1, SMC1A, SMC4, SND1, SNRNP200, SPAG5, SPINDOC, SRPK1, SRRM1, SRSF1, SSB, SSRP1, SUPT16H,
SYNCRIP, TAF15, TARS1, TCF20, TCF3, TCF7L1, TCOF1, TEAD2, TERF1, TFDP1, TICRR, TIMELESS, TMPO, TNPO1, TOMM20, TOP1, TOPBP1, TPR, TPX2, TRIM24, TRIM28, TRIM71, TRRAP, TSR1, TTLL12,
TUBB, U2AF2, UBA2, UBFD1, UBR5, UBTF, URB2, USP44, USP7, VANGL2, VARS1, VASH2, VRTN, WDHD1, XPO1, XPO5, XPOT, XRCC5, YBX1, YES1, YLPM1, ZBTB12, ZIC5, ZSCAN10

Set: SMARCC1 human tf ARCHS4 coexpression
